GO term: angiotensin type II receptor activity
Species: Homo sapiens
Database: Gene Ontology annotations
Description: An angiotensin receptor activity that acts via Gi protein coupling and cGMP (NO) generation, and may also act via additional signaling mechanisms.
Identifier: GO:0004945
Parent terms: is a angiotensin receptor activity
Aspect: molecular function
Evidence codes: IBA biological aspect of ancestor; IDA direct assay; IEA electronic annotation; IPI physical interaction; TAS traceable author statement

Genes annotated directly (4):
- AGTR1 (angiotensin II receptor type 1): enables, IDA PMID:1567413; IEA
- AGTR2 (angiotensin II receptor type 2): enables, IPI with AGT PMID:10406457; IDA PMID:28379944; IDA PMID:29967536; IDA PMID:31899086; 4 more
- AGTRAP (angiotensin II receptor associated protein): enables, IEA
- MAS1 (MAS1 proto-oncogene, G protein-coupled receptor): enables, TAS PMID:3419518
